Organism: Homo sapiens
Source: Harmonizome dataset Phosphosite Textmining Biological Term Annotations
Set type: biological term
Association: protein-biological term associations by occurrence of biological term in abstracts of publications describing phosphosite on protein
Measurement: association by text-mining

Genes (110):
- CDK4 (cyclin dependent kinase 4)
- GRIN2B (glutamate ionotropic receptor NMDA type subunit 2B)
- ETS2 (ETS proto-oncogene 2, transcription factor)
- NR1I3 (nuclear receptor subfamily 1 group I member 3)
- PRDX1 (peroxiredoxin 1)
- PRKAA2 (protein kinase AMP-activated catalytic subunit alpha 2)
- CEBPB (CCAAT enhancer binding protein beta)
- MAPK1 (mitogen-activated protein kinase 1)
- MAPK14 (mitogen-activated protein kinase 14)
- SCRIB (scribble planar cell polarity protein)
- STK11 (serine/threonine kinase 11)
- PRKDC (protein kinase, DNA-activated, catalytic subunit)
- NEFL (neurofilament light chain)
- ACLY (ATP citrate lyase)
- CPT1A (carnitine palmitoyltransferase 1A)
- CHEK2 (checkpoint kinase 2)
- RAP1B (RAP1B, member of RAS oncogene family)
- EGFR (epidermal growth factor receptor)
- MAPKAPK2 (MAPK activated protein kinase 2)
- LAT (linker for activation of T cells)
- PIK3R1 (phosphoinositide-3-kinase regulatory subunit 1)
- RPS6KB1 (ribosomal protein S6 kinase B1)
- DPM1 (dolichyl-phosphate mannosyltransferase subunit 1, catalytic)
- MAPK3 (mitogen-activated protein kinase 3)
- EIF4E (eukaryotic translation initiation factor 4E)
- NCOA3 (nuclear receptor coactivator 3)
- PRKAA1 (protein kinase AMP-activated catalytic subunit alpha 1)
- PLCG1 (phospholipase C gamma 1)
- MAPK8 (mitogen-activated protein kinase 8)
- HSPB1 (heat shock protein family B (small) member 1)
- PDPK1 (3-phosphoinositide dependent protein kinase 1)
- MOK (MOK protein kinase)
- MAP2 (microtubule associated protein 2)
- HTT (huntingtin)
- NCBP1 (nuclear cap binding protein subunit 1)
- IRAK1 (interleukin 1 receptor associated kinase 1)
- NTRK1 (neurotrophic receptor tyrosine kinase 1)
- GSK3B (glycogen synthase kinase 3 beta)
- STAT3 (signal transducer and activator of transcription 3)
- TSC2 (TSC complex subunit 2)
- RELA (RELA proto-oncogene, NF-kB subunit)
- CCNE1 (cyclin E1)
- SIT1 (signaling threshold regulating transmembrane adaptor 1)
- APPL1 (adaptor protein, phosphotyrosine interacting with PH domain and leucine zipper 1)
- FOXO1 (forkhead box O1)
- JAK2 (Janus kinase 2)
- GSK3A (glycogen synthase kinase 3 alpha)
- KAT7 (lysine acetyltransferase 7)
- NFKBIA (NFKB inhibitor alpha)
- PRKAB2 (protein kinase AMP-activated non-catalytic subunit beta 2)
- BIRC5 (baculoviral IAP repeat containing 5)
- CEBPA (CCAAT enhancer binding protein alpha)
- GYS1 (glycogen synthase 1)
- ATM (ATM serine/threonine kinase)
- ACP1 (acid phosphatase 1)
- RB1 (RB transcriptional corepressor 1)
- TBC1D4 (TBC1 domain family member 4)
- ATXN3 (ataxin 3)
- ACACB (acetyl-CoA carboxylase beta)
- AGER (advanced glycosylation end-product specific receptor)
- BRCA1 (BRCA1 DNA repair associated)
- TPH2 (tryptophan hydroxylase 2)
- CDK2 (cyclin dependent kinase 2)
- PPARG (peroxisome proliferator activated receptor gamma)
- PYGM (glycogen phosphorylase, muscle associated)
- TP53 (tumor protein p53)
- LEPR (leptin receptor)
- SLC1A2 (solute carrier family 1 member 2)
- RPS6 (ribosomal protein S6)
- AQP2 (aquaporin 2)
- PPP1R1B (protein phosphatase 1 regulatory inhibitor subunit 1B)
- STAT5A (signal transducer and activator of transcription 5A)
- CDC25C (cell division cycle 25C)
- MIP (major intrinsic protein of lens fiber)
- CDKN1B (cyclin dependent kinase inhibitor 1B)
- ACACA (acetyl-CoA carboxylase alpha)
- IRS1 (insulin receptor substrate 1)
- CALM1 (calmodulin 1)
- CASQ1 (calsequestrin 1)
- H1-2 (H1.2 linker histone, cluster member)
- CFL1 (cofilin 1)
- CELF1 (CUGBP Elav-like family member 1)
- COL1A1 (collagen type I alpha 1 chain)
- GHR (growth hormone receptor)
- PDGFRB (platelet derived growth factor receptor beta)
- CAMK2A (calcium/calmodulin dependent protein kinase II alpha)
- SLC6A2 (solute carrier family 6 member 2)
- CTTN (cortactin)
- EIF4EBP1 (eukaryotic translation initiation factor 4E binding protein 1)
- AKT1 (AKT serine/threonine kinase 1)
- HSF1 (heat shock transcription factor 1)
- MYLK (myosin light chain kinase)
- H2AX (H2A.X variant histone)
- ZAP70 (zeta chain of T cell receptor associated protein kinase 70)
- CCND1 (cyclin D1)
- PRKAB1 (protein kinase AMP-activated non-catalytic subunit beta 1)
- PLN (phospholamban)
- PSEN1 (presenilin 1)
- TPD52 (tumor protein D52)
- STAT5B (signal transducer and activator of transcription 5B)
- KIT (KIT proto-oncogene, receptor tyrosine kinase)
- ESR1 (estrogen receptor 1)
- CREB1 (cAMP responsive element binding protein 1)
- IGFBP1 (insulin like growth factor binding protein 1)
- SRC (SRC proto-oncogene, non-receptor tyrosine kinase)
- FGFBP1 (fibroblast growth factor binding protein 1)
- GATA4 (GATA binding protein 4)
- ATP4A (ATPase H+/K+ transporting subunit alpha)
- NOS1 (nitric oxide synthase 1)
- CDK1 (cyclin dependent kinase 1)

Gene set: weight
The mass or quantity of heaviness of an individual. It is expressed by units of pounds or kilograms. (Experimental Factor Ontology, EFO_0004338)
